GO term: mitochondrial translation
Species: Dictyostelium discoideum
Database: Gene Ontology annotations
Description: The chemical reactions and pathways resulting in the formation of a protein in a mitochondrion. This is a ribosome-mediated process in which the information in messenger RNA (mRNA) is used to specify the sequence of amino acids in the protein; the mitochondrion has its own ribosomes and transfer RNAs, and uses a genetic code that differs from the nuclear code.
Identifier: GO:0032543
Synonyms: mitochondrial protein anabolism; mitochondrial protein biosynthesis; mitochondrial protein formation; mitochondrial protein synthesis; mitochondrial protein translation
Parent terms: is a translation; part of mitochondrial gene expression
Child terms with annotated genes: mitochondrial translational initiation (1); mitochondrial translational elongation (4); mitochondrial translational termination (2); tRNA aminoacylation for mitochondrial protein translation (3)
Aspect: biological process
Evidence codes: IBA biological aspect of ancestor; IEA electronic annotation; ISS sequence or structural similarity

Genes annotated directly (8):
- DDB_G0279527 (hypothetical protein): involved in, IEA
- DDB_G0278195 (hypothetical protein): involved in, IEA
- gatC (glutamyl-tRNA amidotransferase C subunit): involved in, IEA
- DDB_G0283273 (hypothetical protein): involved in, IEA; IBA
- tufM (elongation factor Tu domain-containing protein): involved in, ISS
- gatA (glutamyl-tRNA amidotransferase A subunit): involved in, IBA; IEA
- gfm1 (mitochondrial translation elongation factor G): acts upstream of or within, ISS PMID:1935960
- gatB (glutamyl-tRNA amidotransferase B subunit): involved in, IBA; IEA

Genes annotated directly: involved in, IBA (15):
mrpl16, mrpl21, DDB_G0268114, argS1, hisS, gfm2, DDB_G0290299, mleuS, mrpl17, DDB_G0283823, mrps14, DDB_G0283861, mrpl2, mileS, DDB_G0275673

Further genes annotated to more specific terms (8):
elp mserS tsfm glyS DDB_G0272142 mtyrS DDB_G0268518 DDB_G0288477
